Organism: Homo sapiens
Source: miEAA, miRPathDB GO Biological process mature

microRNAs (2):
hsa-miR-221-3p, hsa-miR-550a-3p

microRNA set: negative regulation of intracellular protein transport
